# sjogren's syndrome

Organism: Homo sapiens
Source: Harmonizome dataset GAD Gene-Disease Associations
Set type: disease
Association: gene-disease associations curated from genetic association studies
Measurement: genetic association by data aggregation from genome-wide association and other genetic association studies

A hypersensitivity reaction type II disease that involves attack of immune cells which destroy the exocrine glands that produce tears and saliva. (Human Disease Ontology, DOID_12894)

Genes (32):
- APOE (apolipoprotein E)
- CCR5 (C-C motif chemokine receptor 5)
- CHUK (component of inhibitor of nuclear factor kappa B kinase complex)
- FLNB (filamin B)
- HLA-A (major histocompatibility complex, class I, A)
- HLA-B (major histocompatibility complex, class I, B)
- HLA-C (major histocompatibility complex, class I, C)
- HLA-DQA1 (major histocompatibility complex, class II, DQ alpha 1)
- HLA-DQB1 (major histocompatibility complex, class II, DQ beta 1)
- HLA-DRB1 (major histocompatibility complex, class II, DR beta 1)
- IFNG (interferon gamma)
- IGHG1 (immunoglobulin heavy constant gamma 1 (G1m marker))
- IL10 (interleukin 10)
- IL6 (interleukin 6)
- IRF5 (interferon regulatory factor 5)
- KIR2DL1 (killer cell immunoglobulin like receptor, two Ig domains and long cytoplasmic tail 1)
- KIR2DL2 (killer cell immunoglobulin like receptor, two Ig domains and long cytoplasmic tail 2)
- KIR2DL3 (killer cell immunoglobulin like receptor, two Ig domains and long cytoplasmic tail 3)
- KIR2DS1 (killer cell immunoglobulin like receptor, two Ig domains and short cytoplasmic tail 1)
- KIR2DS3 (killer cell immunoglobulin like receptor, two Ig domains and short cytoplasmic tail 3)
- KIR2DS4 (killer cell immunoglobulin like receptor, two Ig domains and short cytoplasmic tail 4 (gene/pseudogene))
- KIR2DS5 (killer cell immunoglobulin like receptor, two Ig domains and short cytoplasmic tail 5)
- KIR3DL1 (killer cell immunoglobulin like receptor, three Ig domains and long cytoplasmic tail 1)
- KIR3DS1 (killer cell immunoglobulin like receptor, three Ig domains and short cytoplasmic tail 1)
- LILRA3 (leukocyte immunoglobulin like receptor A3)
- MBL2 (mannose binding lectin 2)
- MMP9 (matrix metallopeptidase 9)
- STAT4 (signal transducer and activator of transcription 4)
- TAP2 (transporter 2, ATP binding cassette subfamily B member)
- TGFB1 (transforming growth factor beta 1)
- TRB (T cell receptor beta locus)
- TRIM21 (tripartite motif containing 21)
